Eotaxins
Homo sapiens, HGNC gene groups

The CC chemokines CCL11 (eotaxin-1), CCL24 (eotaxin-2) and CCL26 (eotaxin-3) are potent chemoattractants for eosinophils and often described as eotaxins. They are mainly produced by epithelial and endothelial cells and mainly activate the GPCR CCR3 that is highly expressed on eosinophils. References: PMID:10379912, PMID:23532518.

Identifier: HGNC group 3640
Parent terms: subgroup of Chemokine ligands (CCL)

Members (3):
- CCL26 (C-C motif chemokine ligand 26)
- CCL24 (C-C motif chemokine ligand 24)
- CCL11 (C-C motif chemokine ligand 11)
